microRNA set: NONHSAG001966
Species: Homo sapiens
Database: miEAA, NPInter mature

microRNAs (6):
- hsa-miR-34a-3p
- hsa-miR-34c-5p
- hsa-miR-449a
- hsa-miR-323a-3p
- hsa-miR-449b-3p
- hsa-miR-223-3p
